SDHD (Homo sapiens): relations recorded in curated interaction databases

SDHD interacts with ATP5F1A (IntAct) [PMID 24983503]; ATP5F1B (IntAct) [PMID 24983503]; COQ9 (BioGRID) [PMID 27499296]; DHODH (BioGRID) [PMID 33961781]; F2RL1 (IntAct/BioGRID) [PMID 28298427]; FLOT1 (IntAct) [PMID 24983503]; FLOT2 (IntAct) [PMID 24983503]; GPR35 (IntAct/BioGRID) [PMID 28298427]; HBA1 (BioGRID) [PMID 33961781]; HBA2 (BioGRID) [PMID 33961781]; HBB (BioGRID) [PMID 33961781]; HSPA9 (IntAct) [PMID 24983503]; HSPD1 (IntAct) [PMID 24983503]; IL17F (BioGRID) [PMID 33961781]; MTNR1B (IntAct/BioGRID) [PMID 26514267]; MYC (BIND) [PMID 12808131]; PHB1 (IntAct) [PMID 24983503]; PPIL3 (BioGRID) [PMID 33961781]; RHBDD2 (IntAct/BioGRID) [PMID 32296183]; SDHA (IntAct) [PMID 24983503]; SDHB (IntAct/BioGRID) [PMID 24983503, 33961781]; SDHC (IntAct/BioGRID) [PMID 24983503, 33961781]; SLC13A1 (BioGRID) [PMID 18407958]; SLC25A5 (IntAct) [PMID 24983503]; SPECC1L (BioGRID) [PMID 33961781].
SDHD interacts with SRC (BioGRID) [PMID 33961781]; TAF1 (BIND) [PMID 12808131]; TBC1D24 (BioGRID) [PMID 33961781]; TNNC2 (BioGRID) [PMID 33961781]; TUFM (IntAct) [PMID 24983503].
SDHD is affected by FAD (IntAct) [PMID 11803021, 14681455, 30030361]; Fe2S2 iron-sulfur cluster (IntAct) [PMID 11803021, 14681455, 30030361]; heme b (IntAct) [PMID 11803021, 14681455, 30030361]; tetra-mu3-sulfido-tetrairon (IntAct) [PMID 11803021, 14681455, 30030361]; tri-mu-sulfido-mu3-sulfido-triiron (IntAct) [PMID 11803021, 14681455, 30030361].
SDHD is in a complex with SDHA (IntAct) [PMID 11803021, 14681455, 30030361]; SDHB (IntAct) [PMID 11803021, 14681455, 30030361]; SDHC (IntAct) [PMID 11803021, 14681455, 30030361].